Organism: Candida dubliniensis CD36
Source: Gene Ontology annotations
Aspect: biological process
Evidence codes: IEA electronic annotation

Genes annotated directly (1):
- TEL1 (DNA-binding protein kinase): acts upstream of or within, IEA

GO term: spatial regulation of meiotic DNA double-strand break formation involved in reciprocal meiotic recombination
Any process that modulates the distribution of sites along the chromosome where meiotic DNA double-strand break formation takes place as part of reciprocal meiotic recombination.
Identifier: GO:0062209
Synonyms: regulation of spatial distribution of meiotic DNA double-strand break formation involved in reciprocal meiotic recombination; regulation of spatial distribution of meiotic DSB formation involved in reciprocal meiotic recombination
Parent terms: is a regulation of meiotic DNA double-strand break formation involved in reciprocal meiotic recombination
